Organism: Homo sapiens
Source: Harmonizome dataset GO Biological Process Annotations 2015
Set type: biological process

Genes (53):
ABL2, ADAM2, ADRA1B, APBB1, APP, ATP1A2, ATP1A3, ATXN1, BRAF, CACNA1C, CDK5, CHRNB2, CRHR1, CTNS, DBH, DCDC2, DEAF1, DRD1, DRD2, DRD3, DYNLRB1, FOXB1, GRIN1, GRIN2A, HIF1A,
HMGCR, HOXA1, HRAS, HRH1, HRH2, HTT, IFT20, ITGB1, KIT, KRAS, LRRN4, MECP2, NETO1, NF1, NLGN3, NPHP1, NPHP4, NPS, NRAS, PDE1B, PDE8B, PPP1R1B, RGS14, RIC8A, SCT,
SLC1A2, SYNGAP1, TANC1

Gene set: visual behavior
The behavior of an organism in response to a visual stimulus. (Gene Ontology, GO_0007632)
Link: http://amigo.geneontology.org/amigo/term/GO:0007632
